# DBTRG05MG

Organism: Homo sapiens
Source: Harmonizome dataset CCLE Cell Line Gene CNV Profiles
Set type: cell line
Association: gene-cell line associations by copy number variation of gene across cell lines
Measurement: copy number variation by microarray

High copy number (520):
MCF2L, SLC19A1, COL18A1, MYOM2, SLFN12L, PEX12, SNORD7, SLFN14, ANKRD30BP2, SPATA31C1, KRT18, KRT8, TNS2, IGFBP6, MYG1, PFDN5, SLC61A1, ESPL1, LINC00160, LINC01548, EPCIP, CLIC6, OLIG1, OLIG2, PAXBP1-AS1,
CFAP298, EPCIP-AS1, GAS2L2, PGBDF, MMP28, RASL10B, AP2B1, LINC01426, LOC283335, SOAT2, ZNF740, CSAD, LINC00310, NFASC, CNTN2, TMEM81, DSTYK, TMCC2, RBBP5, SYNJ1, SP7, AAAS, RARG, DONSON, IL10RB-DT,
IFNAR2, KCNE2, SMIM11, RCAN1, LINC00515, MIR155, IFNGR2, LINC00158, MIR155HG, IFNAR1, GABPA, ATP5PF, JAM2, KRTAP19-2, KRTAP19-1, KRTAP19-4, KRTAP19-5, KRTAP19-3, KRTAP13-3, KRTAP13-4, KRTAP15-1, KRTAP13-1, KRTAP13-2, KRTAP27-1, MIR4327,
KRTAP23-1, KRTAP26-1, KRTAP25-1, CLDN8, LINC00307, KRTAP24-1, GRIK1-AS1, CRYZL1, EIF4B, KRTAP19-8, SLC5A3, TCP10L, PAXBP1, LINC00649, ATP5PO, LOC339622, LYZL6, CCL5, RDM1, CCL16, TAF15, CCL15, CCL14, CCL15-CCL14, CLDN17,
ITGB7, MRPS6, RUNX1-IT1, KRTAP22-2, KRTAP11-1, KRTAP20-4, KRTAP22-1, KRTAP6-2, KRTAP6-3, KRTAP21-2, KRTAP21-3, KRTAP6-1, KRTAP21-1, KRTAP20-1, KRTAP20-2, KRTAP20-3, KRTAP19-7, KRTAP19-6, KRTAP8-1, KRTAP7-1, ADAMTS1, SON, GART, LINC00113, ADAMTS5,
MIR4759, TMEM50B, LINC00161, LINC00314, LINC00159, APP, KCNE1, DNAJC28, SOD1, SCAF4, MIS18A, MRAP, EVA1C, SNORA80A, URB1, URB1-DT, ITSN1, HEATR9, MRPL39, MIR802, LINC00317, RUNX1, RDH16, SDR9C7, TMPRSS15,
AMHR2, PRR13, TARBP2, MAP3K12, PCBP2, SP1, HEMK2, LINC00189, BACH1, CCT8, MAP3K7CL, USP16, LTN1, RWDD2B, TIAM1, NUDT15, SUCLA2, ITM2B, RB1-DT, SORCS2, LINC00308, SIAH3, ERICH6B, CBY2, LINC00563,
LCP1, RUBCNL, RNU6-66P, CPB2-AS1, CPB2, CYYR1, TPT1, SNORA31, KCTD4, SLC25A30, LINC00330, TPT1-AS1, COG3, LINC03147, SETD4, CBR1, C21orf91-OT1, C21orf91, GRIK1-AS2, DSCAM-AS1, MIR4760, LINC00323, DSCAM-IT1, PLAC4, MIR3197,
BACE2, MX2, MX1, FAM3B, RIPK4, LINC00111, LINC00479, LINC00112, MIRLET7C, MIR99A, GRIK1, CHODL, ZC3H13, D21S2088E, HTR2A, GTF2F2, ESD, LINC00320, MED4-AS1, MED4, SPRYD3, PCP4, DIP2A-IT1, FAM216B, LACC1,
CCDC122, STAT6, CBR3, LINC00462, RCBTB2, VPS26C, DSCR9, NRAD1, SMIM2-IT1, GPALPP1, NUFIP1, TSC22D1-AS1, PIGP, RIPPLY3, ZBTB39, ACKR5, MYO1A, TAC3, IL10RB, WDR4, ZNF295-AS1, ZBTB21, PRDM15, TFF3, ABCG1,
TFF2, YBEY, C21orf58, PCNT, PDE8A, RSPH1, TFF1, TMPRSS3, UBASH3A, ALPK3, UMODL1-AS1, DNMT3L, ICOSLG, AIRE, CFAP410, PFKL, CHAF1B, CYSLTR2, MORC3, SIM2, EBPL, KPNA3, RCBTB1, SLC28A1, PRMT2,
KRTAP10-1, KRTAP10-2, TSPEAR-AS2, KRTAP10-3, KRTAP10-4, KRTAP10-5, KRTAP10-7, ARL11, SERP2, TSC22D1, DYRK1A, SETDB2, CAB39L, MLNR, CDADC1, CLDN14, ENOX1, IGSF5, SEC11A, PHF11, NAB2, SHMT2, COXFA4L2, R3HDM2, STAC3,
ZNF592, CBS, U2AF1, PKNOX1, CBR3-AS1, LPAR6, PDE9A, SLC37A1, LINC01549, FNDC3A, NDUFV3, SSR4P1, LINC00163, PICSAR, SUMO3, UBE2G2, PTTG1IP, MIR125B2, MCM3AP-AS1, ATP11A, MCM3AP, LSS, KRTAP10-8, KRTAP12-2, KRTAP12-1,
KRTAP12-4, KRTAP10-9, KRTAP12-3, KRTAP10-11, KRTAP10-12, DOP1B, ST13P4, DSCAM, B3GALT5, HLCS, CTAGE10P, LRRC3, LRRC3-DT, TRPM2, KRTAP10-6, CRYAA, KCNJ6, LOC284837, RRP1, CSTB, PDXK, NEMP1, FTCD, SPATC1L, SPRYD7,
MIR1228, NXPH4, LRP1, C2CD2, BTG3, CXADR, MIR3613, KCNRG, TRIM13, SLX9, LINC01547, ITGB2, ITGB2-AS1, DLEU1, LOC100129027, MIR16-1, MIR15A, LINC00114, SH3BGR, LCA5L, ETS2, KCNJ15, COL6A1, PWP2, GATD3,
GET1, DSCR10, RRP1B, EPSTI1, S100B, ADARB1, KRTAP10-10, LINC00319, LINC00313, PSMG1, BRWD1-AS1, POFUT2, LOC642852, AGPAT3, TRAPPC10, PCBP3, DSCR4, HMGN1, DSCR8, MIR99AHG, TTC3, COL18A1-AS2, COL18A1-AS1, COL6A2, B3GALT5-AS1,
LOC100133286, DLEU2, ANKRD20A11P, BRWD1, LIPI, DIP2A, SLITRK1, RB1, NRIP1, NCAM2, RNU6-69P, HSPA13, LINC00499, SAMSN1, SAMSN1-AS1, LOC388813, SLITRK6, ABCC13, RBM33, HUNK, LINC00333, NOCT, RBM11, ARHGAP9, LINC00351,
INHBC, MGARP, NDUFC1, MARS1, DDIT3, RAB33B, SETD7, INHBE, GLI1, TSPEAR, TMEM175, NAA15, GAK, ATP23, SLC60A1, LEMD1-AS1, MIR135B, CDK18, LEMD1, LOC284578, ELK4, MBD6, LINC00433, PIGG, KIF1B,
LOC100506844, ATP5ME, ZNF721, POTED, DCTN2, ZNF141, ZNF876P, LINC00353, SLITRK5, MIR4500, UMODL1, PCGF3, MYL5, SLC49A3, PDE6B, NUAK2, MIR4500HG, KLHDC8A, ZNF732, LRCH1, GAS6-DT, GAS6, KCNIP4, LOC642423, BAGE,
SWINGN, LINC00552, GRK1, TMEM255B, GAS6-AS1, ATP4B, TFDP1, GPR180, CHAMP1, LOC100129917, MIR2681, KIF5A, MIR4705, LINC00559, CTDSP2, MIR26A2, ABCA11P, DCT, TGDS, SOX21, GPC6-AS2, PIP4K2C, SIK1, BIVM-ERCC5, METTL21EP,
ERCC5, LAMP1, GRTP1, CUL4A, FGF14-AS2, FGF14-IT1, DCUN1D2, SLC9D1, CDC16, NALCN-AS1, UPF3A, MIR3156-3, ITGBL1, TPP2, METTL21C, CYP27B1, AVIL, METTL1, TSFM, EEF1AKMT3

Low copy number (230):
LINC01139, SNAR-C4, TBL3, SHLD2P3, CAHM, ZNF765, ZNF670-ZNF695, NOXO1, TSNAX, GFER, HNRNPA1P33, GPRIN2, ZNF695, SNAR-C3, BMAL2, NAP1L1, NPY4R, LINC00582, SYT15, PHLDA1, ZP4, LOC100130331, ARL17A, NSFP1, DKFZp451B082,
DISC2, MAP3K21, NBPF11, EFR3A, CHRM3, FRMPD2, ITGA8, KCNK1, MIR4427, MAP10, PACRG-AS1, MAT1A, SIPA1L2, SNAR-C2, SNAR-A12, SNAR-A1, SNAR-A13, SNAR-C1, SNAR-C5, SNAR-A2, LINC00922, NLRP2, ICA1, ELF2, MIR4772,
IL18RAP, IL18R1, IL33R, TBC1D8, MIR5696, RNF149, SNORD89, RPL31, CNOT11, PUS7, TSNAX-DISC1, DISC1, SLC35F3, NTPCR, RBM7, C11orf71, PCNX2, RMND5A, RNF103-CHMP3, IL1R2, RFX8, SLC9A2, TMEM182, SLC67A2, IL36R,
QKI, IL1R1, LOC728554, MOCS2, LOC257396, MAP4K4, LOC283922, SEMA5A, BRIP1, CACNA1H, TPSG1, SLC9A4, NPAS2, TRAK1, LINC01102, PANTR1, LINC01114, POU3F3, EIF5AL1, EFCAB6, PDHX, FGF12, KDR, COL26A1, ELAVL2,
MIR4722, BCAS3, RPL23AP7, CTU2, CREG2, CLEC18B, VIRMA, SLC8A1-AS1, LOC100287010, PIEZO1, DIAPH3, SHLD2P1, NBPF10, PACRG, TUSC1, MIR554, CGN, PI4KB, ZNF687, RFX5, NOTCH2NLA, SEMA6C, TIPE2, TNFAIP8L2-SCNM1, VPS72,
TMOD4, SCNM1, LYSMD1, PSMD4, PIP5K1A, PDIA3P1, PRKAB2, HYDIN2, H3C13, SELENBP1, POGZ, BOLA1, SV2A, H2AC20, H2BC21, H2AC21, ZNF438, OTUD7B, MTMR11, SF3B4, RPTN, TCHHL1, S100A10, S100A11, PRPF3,
CHD1L, PLEKHO1, FALEC, MCL1, MIR4257, ECM1, ADAMTSL4, CIART, FCGR1A, TARS2, FMO5, LINGO4, GPHRB, GJA8, C1orf54, OAZ3, CELF3, RIIAD1, CTSS, ENSA, GOLPH3L, CTSK, THEM4, THEM5, LOC100132111,
C2CD4D, ACP6, CA14, APH1A, ANP32E, GNRHR2, PEX11B, RBM8A, CNTNAP3, HJV, TXNIP, ANXA9, CDC42SE1, C1orf56, BNIPL, MLLT11, ITGA10, MINDY1, ANKRD34A, POLR3GL, LIX1L, GABPB2, TCHH, FLG, TUFT1,
RPRD2, LOC728989, MRPL9, CERS2, PSMB4, HORMAD1, SEC22B, NUDT17, PIAS3, POLR3C, CD160, HRNR, CRNN, FLG2, VPS45, GPHRA, TDRKH, PDZK1, SETDB1, H2BC20P, PRUNE1, ANKRD35, RNF115, GJA5, LCE5A,
CRCT1, MRPS21, ESRRG, NRG1, SNX27
